Organism: Homo sapiens
Source: Probes & Drugs

Targets (6):
- HTR1A (5-hydroxytryptamine receptor 1A): biochemical pActivity 7.3
- HTR2A (5-hydroxytryptamine receptor 2A): biochemical pActivity 5.76
- DRD1 (dopamine receptor D1): biochemical pActivity 5.8
- DRD3 (dopamine receptor D3): cellular pActivity 6.85
- DRD4 (dopamine receptor D4): cellular pActivity 9.0
- DRD2 (dopamine receptor D2): biochemical pActivity 6.85; cellular pActivity 6.98

Compound: PD089333
